Organism: Mus musculus
Source: Gene Ontology annotations
Aspect: biological process
Evidence codes: IBA biological aspect of ancestor; IEA electronic annotation; IMP mutant phenotype; ISO sequence orthology; ISS sequence or structural similarity

Genes annotated directly (17):
- Abcc9 (ATP-binding cassette, sub-family C member 9): involved in, IEA; ISO
- Cacna1c (calcium channel, voltage-dependent, L type, alpha 1C subunit): involved in, ISS; ISO
- Cacna1d (calcium channel, voltage-dependent, L type, alpha 1D subunit): involved in, ISS
- Gja1 (gap junction protein, alpha 1): acts upstream of or within, IMP PMID:10969038; IMP (occurs in heart ventricle) PMID:9109444
- Gja5 (gap junction protein, alpha 5): acts upstream of or within, IMP (occurs in heart atrium) PMID:10515563; IMP PMID:10969038; IMP PMID:18599871; IMP PMID:9501069; 1 more
- Kcnq1 (potassium voltage-gated channel, subfamily Q, member 1): involved in, IMP PMID:23542581
- Mir208a (microRNA 208a): acts upstream of or within, IMP PMID:19726871
- Rbfox2 (RNA binding protein, fox-1 homolog (C. elegans) 2): acts upstream of or within, IMP PMID:32109384
- Scn10a (sodium channel, voltage-gated, type X, alpha): acts upstream of or within, IMP (occurs in impulse conducting system) PMID:20062061
- Scn1b (sodium channel, voltage-gated, type I, beta): involved in, IMP PMID:17884088
- Scn2b (sodium channel, voltage-gated, type II, beta): acts upstream of or within positive effect, IMP (occurs in right ventricle outflow part) PMID:27932425 | involved in, IBA
- Scn3b (sodium channel, voltage-gated, type III, beta): acts upstream of or within, IMP (occurs in heart ventricle) PMID:19351516
- Scn4b (sodium channel, type IV, beta): involved in, IBA
- Slc4a3 (solute carrier family 4 (anion exchanger), member 3): acts upstream of or within, ISO
- Sptbn4 (spectrin beta, non-erythrocytic 4): acts upstream of or within, IMP (occurs in heart) PMID:20877009
- Tmem65 (transmembrane protein 65): involved in, IMP PMID:36257954
- Zmpste24 (zinc metallopeptidase, STE24): acts upstream of or within, IMP PMID:27799555

Further genes annotated to more specific terms (39):
Cxadr Pkp2 Kcnj2 Slc9a1 Kcnn2 Dsc2 Kcne2 Cacna2d1 Kcna5 Src Pln Kcne1 Hcn4 Kcne5 Ace Kcne3 Tbx5 Ryr2 Ctnna3 Tnni3k Cav1 Dsg2 Kcnj5 Gjd3 Bin1
Nup155 Kcnd3 Slc8a1 Dsp Ank2 Kcne4 Gjc1 Scn5a Trpm4 Jup Akap9 Cacnb2 Isl1 Kcnh2

GO term: cardiac conduction
Transfer of an organized electrical impulse across the heart to coordinate the contraction of cardiac muscles. The process begins with generation of an action potential (in the sinoatrial node (SA) in humans) and ends with a change in the rate, frequency, or extent of the contraction of the heart muscles.
Identifier: GO:0061337
Parent terms: is a regulation of heart contraction
Child terms with annotated genes: cell communication involved in cardiac conduction (34); regulation of heart rate by cardiac conduction (37); regulation of the force of heart contraction by cardiac conduction (2)
